Organism: Mus musculus
Source: Enrichr library Allen Brain Atlas
Set type: genes expressed above or below the brain average in a brain structure
Resource: http://www.brain-map.org/

Up-regulated or higher (301):
Abcc6, Acer3, Acoxl, Acsm5, Adcy5, Adh7, Adora2a, Ahsg, Akr1b10, Alcam, Alppl2, Alx3, Angptl7, Apln, Arg1, Arhgap28, Arl6, Ascl1, Atp11b, Atxn1, Avil, Bcl2l10, Bet1, Bhmt, Bik,
Birc3, Bpifb1, C11ORF65, C11ORF85, C12ORF60, C1qtnf3, C2ORF44, C6ORF211, Cabyr, Cacna2d2, Cpb1, Cartpt, Castor1, Cdc20, Cdh8, Cebpe, Chad, Chek1, Clcc1, Cln3, Cmtm7, Cox15, Cpa1, Crabp2, Creb1,
Crip1, Ctns, Cxcl10, Cyp24a1, Dcxr, Ddah1, Dedd2, Derl2, Dppa4, Drd1, Eaf2, Ebf4, Ecel1, Efhd1, Elfn1, Elmo1, Eno4, Entpd1, Entpd8, Epm2aip1, Eppin, Eps8l1, Epx, Etfb, Fabp1,
Fahd1, Fgd6, Fgfbp1, Fstl5, Ftcd, Fut7, G6pc1, Gad1, Gad2, Gal, Galnt4, Gbx1, Gjd4, Glt6d1, Gnai3, Gnrh1, Gpc3, Gpr149, Gpr65, Gpr83, Gpr88, Gprin3, Gpx6, Grk1, Grtp1,
Gtf3c5, Ngb, Gtsf1l, Guca2a, Hand1, Haus4, Heatr6, Hhat, Hoxb8, Hscb, Hsd3b7, Htr1a, Htr4, Idh1, Idh2, Ifit1bl2, Igbp1, Il13ra1, Il17b, Il4ra, Insrr, Insyn2a, Isl1, Isoc1, Itgam,
Jmjd8, Kif18a, Kiss1r, Klhl5, Klk10, Lamc3, Lancl3, Lenep, Leo1, Lhx6, Lims2, Lox, Lpar5, Lrrc38, Lrrc40, Lrrc55, Lypd6, Magt1, Mchr1, Mest, Mettl1, Mn1, Mpo, Mpzl2, Mrps11,
Pip, Myoz1, Mypn, Mzf1, Mzt1, Ngfr, Nhej1, Nos2, Nphs2, Npy2r, Nr2c1, Nr2f2, Nrp2, Ntrk1, Nts, Nudcd2, Nupr1, Odf1, Oprd1, OR1I1, Or6s1, Orc5, Ovgp1, P2ry10, P3h3,
Pabpc4, Pah, Panx3, Parp8, Pcdhac1, Pck1, Pde10a, Pdia5, Pdik1l, Pebp4, Peg10, Peli1, Penk, Pgc, Pgls, Pglyrp3, Plac1, Plb1, Plce1, Plscr1, Pola1, Postn, Prkab1, Psma8, Ptpn13,
Ptx3, Pwp1, Rab3b, Rab44, Rab4b, Rala, Ranbp6, Rassf8, Rbbp6, Rbm4b, REG1A, Rgs9, Ric8b, Rxfp3, Sardh, Scara5, Scgb3a2, Scn3a, Sectm1b, Sema3c, SERPINA1, Serpina10, Serpina9, Sft2d2, Sgcd,
Sh3tc1, Shh, Shq1, Shroom1, Sigirr, Slc10a4, Slc12a1, Slc13a1, Slc17a2, Slc18a3, Slc22a2, Slc25a24, Slc25a32, Slc26a2, Slc32a1, Slc5a11, Slc5a7, Slc6a1, Slc6a18, Smtn, Snx20, Spag11b, Spcs2, Spink1, Ssbp4,
St6gal1, Stab1, SULT1C3, Syde2, Syngr4, Syt4, Sytl5, Tac1, Tacr1, Tacr3, Tap1, Tbc1d16, Tcl1, Polk, Tent5b, Tifa, Timd4, Tm4sf20, Tmc7, Tmem161b, Tmem176a, Tmem190, Tmem239, Tmem65, Tpo,
Trat1, Trpc4, Tspan10, Ttll4, Twsg1, Txnrd2, Tyms, Tyrp1, Uba1, Ufsp1, Unc79, Ung, Upb1, Vav1, Vwa5a, Wdpcp, Wnt2, Zbp1, Zcrb1, Zdhhc11, Zfp804a, Zic1, ZNF658, Zp2, Zscan20,
Zswim2

Down-regulated or lower (300):
Edn3, Nsrp1, Nat2, Nol10, Dcps, Gigyf2, Cbx8, Bend6, Hs3st1, Stard10, Zbtb4, Ptpn14, C11ORF95, Apbb2, C16ORF58, Otud6b, Zfp106, Htra2, Ruvbl1, Mpv17, Hoxd1, Mrpl41, Mthfsd, Polr2j, Traf3,
Agap1, Dapk3, Shprh, Tmem216, Cbx4, Cxcl3, Hipk2, Ube2v2, Sgcg, Slc16a1, Tpcn1, Pla2g5, Nox3, Stoml2, Bicdl1, Scnn1b, Eloa, Golt1b, Sh3gl1, Cpd, Septin7, Ei24, Zfp407, C9ORF156, Zkscan6,
Ttc19, Pigl, Pdrg1, Mapk13, Adora1, Srsf11, Zc3h7b, Abcb8, Tnks2, Fyttd1, Rgs19, Uncx, Dkc1, Uba3, Sv2b, Hpn, Kcnq2, Gfod1, Cript, Nr2f1, Szt2, Lig3, Kif26b, Samm50, Zfp553,
Ube4b, Zcchc2, Klhl14, Mrps34, Psmb3, Capn3, Vgll4, Snf8, Cnot2, Hmbox1, Rap1gap2, Cdk5rap2, Atp9b, Dixdc1, Zfp142, Mcm5, Ctdnep1, Cxxc5, Srp19, Arhgef37, Clk3, Nanog, Rnf217, Clic6, Wdr89,
Ttc33, Kif1c, Tbata, Cdr2, Slc16a6, Inhbb, Notch1, Gdf7, Casc3, Etnk2, Tomm22, Vax2, Med24, Agpat3, Rgp1, C10ORF88, Pygo2, Sart1, Poglut1, Ihh, Apaf1, Adamts17, Tubb2b, Kcns3, Ube3c,
Pycr3, Hecw1, Gls2, Mex3a, Mtch2, Nsd2, Skic3, Krt77, Shox2, Vps13a, Togaram1, Tns2, Taf1a, Katnb1, Gas2, Tspan12, Carmil2, Grm8, Rhoj, Clasp1, Sypl1, Med20, Camta2, Noazfp, Ppp2r5e,
Tbx22, Zfp260, Wnt10b, Rufy1, Limch1, Kmt5a, ZNF169, Sema7a, Sec24b, Rpgrip1, Invs, F13a1, Phrf1, Pdgfa, Pole4, Ebag9, Tcf19, Vdr, Blnk, Snn, Tsen2, Fhip2a, Mrm1, Sh3gl2, Scamp1,
Polr2a, Lrwd1, Sec23a, Scrn3, Arap1, Srpra, Atp4a, Mier3, Tlx3, Rfx7, Sgo1, Pi4k2a, Rbm38, Csnk1d, Hmx3, Sec23ip, Polr3k, Herc2, Slc72a1, Sgf29, Eif4b, Psmf1, Kctd3, Vps25, Tfip11,
Tubb4a, Med12, Micall1, Mon1a, Adcy9, Ttc21b, Dennd2c, Dhx37, Pgf, Elavl1, Rpa1, Micu1, Ddx54, Ssna1, Rnf220, Rbfa, Septin2, Prcp, Wnt9a, C1qbp, Elk1, Elk3, Adam11, Slc39a9, Ak8, Mapkapk3,
C2cd2, Kif5b, Plcz1, Terf2ip, Tmem43, Naxe, Plch2, Zfp609, Dcaf6, Med18, C4ORF50, Ppp2r3c, Trpv6, Wdr7, Sin3a, Sae1, Glrx3, Slc30a3, Npnt, Ddx49, Porcn, Timm10, Ccdc43, Ush2a, Tlk1,
Ercc5, Itga7, Sars2, 6430548M08Rik, Eml1, Ttll7, Mapkapk2, Itgb4, Galnt9, Fgf13, Zdhhc21, Gnb5, Esf1, Zfp704, Dok4, Pnpla7, Osgin2, Mapk1ip1l, Arfip1, Sgms2, Edem3, Pou4f1, Cox18, Ica1, Veph1,
Mbd1, Rora, Tbc1d1, Armc6, Arl6ip4, Cenatac, Trim14, Plxdc1, Stap1, Slc11a1, Nrn1, Ppard, Zbtb6, Npvf, Dhrs3, Tbx21, Hexa, Dcakd, Gpr108, Rwdd1, Cops7b, Mreg, Allc, Dolk

Set: Medial septal complex
